GO term: regulation of chloride transport
Species: Bos taurus
Database: Gene Ontology annotations
Description: Any process that modulates the frequency, rate or extent of chloride transport.
Identifier: GO:2001225
Parent terms: is a regulation of monoatomic anion transport
Regulates: regulates chloride transport
Aspect: biological process
Evidence codes: IEA electronic annotation

Genes annotated directly (1):
- ATP8B1 (ATPase phospholipid transporting 8B1): involved in, IEA
